bile acid biosynthesis
Homo sapiens, Harmonizome dataset KEGG Pathways

The chemical reactions and pathways resulting in the formation of bile acids, any of a group of steroid carboxylic acids occurring in bile. (Gene Ontology, GO_0006699)

Set type: pathway
Association: protein-pathway associations from curated pathways
Measurement: association by literature curation

Genes (38):
- ACAA1 (acetyl-CoA acyltransferase 1)
- ACAA2 (acetyl-CoA acyltransferase 2)
- ACAD8 (acyl-CoA dehydrogenase family member 8)
- ACAD9 (acyl-CoA dehydrogenase family member 9)
- ADH1A (alcohol dehydrogenase 1A (class I), alpha polypeptide)
- ADH1B (alcohol dehydrogenase 1B (class I), beta polypeptide)
- ADH1C (alcohol dehydrogenase 1C (class I), gamma polypeptide)
- ADH4 (alcohol dehydrogenase 4 (class II), pi polypeptide)
- ADH5 (alcohol dehydrogenase 5 (class III), chi polypeptide)
- ADH6 (alcohol dehydrogenase 6 (class V))
- ADH7 (alcohol dehydrogenase 7 (class IV), mu or sigma polypeptide)
- ADHFE1 (alcohol dehydrogenase iron containing 1)
- AKR1B10 (aldo-keto reductase family 1 member B10)
- AKR1C4 (aldo-keto reductase family 1 member C4)
- AKR1D1 (aldo-keto reductase family 1 member D1)
- ALDH1A3 (aldehyde dehydrogenase 1 family member A3)
- ALDH1B1 (aldehyde dehydrogenase 1 family member B1)
- ALDH2 (aldehyde dehydrogenase 2 family member)
- ALDH3A1 (aldehyde dehydrogenase 3 family member A1)
- ALDH3A2 (aldehyde dehydrogenase 3 family member A2)
- ALDH7A1 (aldehyde dehydrogenase 7 family member A1)
- ALDH9A1 (aldehyde dehydrogenase 9 family member A1)
- BAAT (bile acid-CoA:amino acid N-acyltransferase)
- CEL (carboxyl ester lipase)
- CYP27A1 (cytochrome P450 family 27 subfamily A member 1)
- CYP7A1 (cytochrome P450 family 7 subfamily A member 1)
- HADHB (hydroxyacyl-CoA dehydrogenase trifunctional multienzyme complex subunit beta)
- HSD3B7 (hydroxy-delta-5-steroid dehydrogenase, 3 beta- and steroid delta-isomerase 7)
- LIPA (lipase A, lysosomal acid type)
- RDH11 (retinol dehydrogenase 11)
- RDH12 (retinol dehydrogenase 12)
- RDH13 (retinol dehydrogenase 13)
- RDH14 (retinol dehydrogenase 14)
- SLC27A5 (solute carrier family 27 member 5)
- SOAT1 (sterol O-acyltransferase 1)
- SOAT2 (sterol O-acyltransferase 2)
- SRD5A1 (steroid 5 alpha-reductase 1)
- SRD5A2 (steroid 5 alpha-reductase 2)
